GO term: acetylgalactosaminyltransferase activity
Species: Macaca mulatta
Database: Gene Ontology annotations
Description: Catalysis of the transfer of an N-acetylgalactosaminyl residue from UDP-N-acetyl-galactosamine to an oligosaccharide.
Identifier: GO:0008376
Synonyms: GalNAc transferase activity
Parent terms: is a UDP-glycosyltransferase activity; is a hexosyltransferase activity
Child terms with annotated genes: (N-acetylneuraminyl)-galactosylglucosylceramide N-acetylgalactosaminyltransferase activity (1); glycoprotein-fucosylgalactoside alpha-N-acetylgalactosaminyltransferase activity (1); polypeptide N-acetylgalactosaminyltransferase activity (19); N-acetyl-beta-glucosaminyl-derivative 4-beta-N-acetylgalactosaminyltransferase activity (2); alpha-1,4-N-acetylgalactosaminyltransferase activity (1); glucuronylgalactosylproteoglycan 4-beta-N-acetylgalactosaminyltransferase activity (3); glucuronosyl-N-acetylgalactosaminyl-proteoglycan 4-beta-N-acetylgalactosaminyltransferase activity (4); galactosylgalactosylglucosylceramide beta-D-acetylgalactosaminyltransferase activity (1)
Aspect: molecular function
Evidence codes: IBA biological aspect of ancestor; IEA electronic annotation

Genes annotated directly (4):
- B4GALNT3 (beta-1,4-N-acetyl-galactosaminyltransferase 3): enables, IBA; IEA
- B4GALNT1 (beta-1,4-N-acetyl-galactosaminyltransferase 1): enables, IEA; IBA
- B4GALNT4 (beta-1,4-N-acetyl-galactosaminyltransferase 4): enables, IBA; IEA
- B4GALNT2 (beta-1,4-N-acetyl-galactosaminyltransferase 2): enables, IBA; IEA

Genes annotated directly: enables, IEA (4):
B3GALNT2, CHSY1, CSGALNACT1, CSGALNACT2

Further genes annotated to more specific terms (23):
CHSY3 B3GALNT1 GALNT7 GALNT15 GALNT17 ABO GALNT14 EXTL2 GALNT12 GALNT1 GALNT5 GALNT6 GALNT3 GALNT18 GALNT13 NDUFA9 GALNT10 GALNT9 GALNT11 GALNT16 GALNT2 GALNT4 GALNTL6
